Organism: Mus musculus (genes given as human orthologs)
Source: Harmonizome dataset Allen Brain Atlas Adult Mouse Brain Tissue Gene Expression Profiles
Set type: tissue
Association: gene-tissue associations by differential expression of gene across tissues
Measurement: gene expression by in situ hybridization

High expression (558):
TOMM34, STIM2, NSMCE3, RAB3IP, OGFRL1, TIMM29, NRP1, CTTN, CLSTN2, CCBE1, LRRN2, ORAI2, AK4, ATP6V1D, ALDOA, RNF182, NR4A3, ARHGEF26, MYCL, LATS2, CAMK1D, PTP4A2, NPY2R, ARHGEF25, SOCS2,
RAPGEF2, FLAD1, FYN, KPNA3, TIPE3, CHST11, BOK, CDC26, ZFC3H1, BORCS5, ACSL4, PCDH20, EHD3, ADORA1, ARHGAP39, SLC4A7, TMED9, CDH9, RMC1, VPS26C, SERBP1, KLK8, LNX1, DOCK4, IL1R1,
TNRC6C, SLC2A6, ZNF706, SHISA6, RPL22, DLAT, FAAH, MRPL11, PKP2, PORCN, NECTIN3, HNRNPAB, FOXK1, MAPK1, SNX2, LPL, PAQR9, PTPRG, CHST2, FKBP8, TM9SF2, ABCE1, SLC35F3, TMEM9B, KIFBP,
PRKAG2, TELO2, CSTF2T, AK5, SERINC1, MCU, SLC36A2, MYO5B, CERS1, ELK1, POLR2G, GALNT17, SIPA1L3, NPTX1, RPL31, NEU1, NT5DC3, IFNGR2, ARF3, SMAD3, SMOC2, GOLGA2, ACTR3, SF3B3, SRSF6,
RCHY1, ANXA11, UNC5C, HDAC1, SORT1, PABPC1, RERG, GABRB3, SLC9A2, SPNS2, EIF4A1, DHX33, SLC26A4, MMD2, TRPS1, AOPEP, C2CD5, MAS1, PRKCA, KIF1C, WSB2, CALR, PPFIA2, TUBGCP2, FOXN2,
ABHD12, ARPC5, SPIN1, MFAP3, KCNQ2, ADAM15, COQ8A, EFNA3, ITGA7, MINDY3, DNAJA4, HABP2, TGFB2, RAB5IF, PFKL, PCGF6, CPEB1, ZDHHC23, FBXW4, SH3BP5, ISLR2, KCTD4, AGO1, CNKSR2, AHCYL2,
PPIB, DARS1, CLOCK, CDK14, FBXO11, NELL2, NAA35, FGFR1OP2, ZER1, CPOX, UBE2G2, RLF, CRISPLD1, FOXG1, ITM2C, ST6GALNAC2, ARF1, NARS2, MMD, EPHA4, CRLF1, COMMD3, SEMA3E, NUP188, RNFT2,
PDLIM5, SPINK8, TMEM106B, CAMKK1, TAB2, LGI1, ANXA7, WBP11, DERL1, SH3GL1, ABI1, COL4A2, TENT4A, PIK3R2, ENSA, EPHA7, ATP13A3, CDC42SE2, FAM220A, TADA1, UQCR11, RAB2A, AQP11, LY6E, GMPPA,
SNTA1, CSNK1A1, ECHDC2, CYB5R4, CPNE4, GSPT1, SKIC2, SIRAL2, GSE1, NGF, IPO11, CHRD, SETD3, DPH1, SLC39A6, TSC2, CBL, UNC5A, IYD, PEBP1, PARP1, ST6GALNAC6, IP6K1, MRPL30, MCTS1,
KIAA1191, AFDN, RPS6KB1, CNIH2, SRPK1, SGIP1, MAPK7, TNFRSF25, MRPL53, CLIP1, CACNG8, GABRA2, MTMR12, KBTBD7, KLHL2, THYN1, ITGBL1, LRFN2, TNPO2, TRHDE, COG4, SUSD6, TOR1A, CUL9, KBTBD2,
GNPTAB, KCNJ6, DCC, TXNL4B, GABRA5, MCUR1, ARID1B, TDRD5, SEPTIN9, HMCES, AP3D1, MAPK8IP2, MBLAC2, NFIB, TMEM8B, GRIA1, GRIN2A, EIF4G1, NFKBIZ, ARL15, PRRC1, AKAP13, TM9SF3, KCTD12, SYN2,
BRAF, MEGF9, ELFN2, SLC44A5, NVL, FAT4, MMP16, MRTFA, ZAP70, ARSB, DDHD2, U2AF2, KSR1, PMM1, SNRPA1, NOCT, ENO1, PHYH, SLC75A1, EXOC4, IQGAP2, RECQL4, NEUROD6, C11orf68, DSP,
DYRK1A, KAT7, ZNF189, WNT7B, KCTD6, MGAT4A, ERN2, CTDNEP1, ZNF277, GNAQ, RNF167, DHRS7B, POPDC1, DR1, TENT4B, ACVR1, CLVS2, FRZB, CHCHD5, NUMBL, BTBD9, FER, CSNK2A1, ARL1, ABHD17C,
VPS35, PTPRA, GRIK4, FGF5, KCNG3, LYST, DNAJB11, DPP8, CD8A, CERS6, FGF13, NSD3, CPT1C, ROCK1, NHSL1, RPL7, AHDC1, FBXW11, ZEB2, PDCD4, MIMS2, NETO1, BCL9, ATP5F1D, TDO2,
CALHM5, ARL16, THBS3, HTR3A, RBM22, MTFR1L, SKIDA1, NCOR2, KLHL26, FLRT3, GNAO1, ADNP2, PSMA1, GGT7, METTL24, CCND2, LMAN2L, MYLK3, PRSS35, FAM13C, ASPHD2, CAMTA2, AMER3, TRIT1, RMND5B,
MMP17, SEC13, MMGT1, SP3, CHMP2B, VWA3B, QTRT1, RNF19A, GPATCH8, AKT3, FBXL8, TFIP11, RAB6A, KLF13, ZXDC, AP3B2, SLC25A51, MICU1, COX20, NEK1, VMP1, DENND2B, GPC1, GALNT18, CRMP1,
KDM5B, LCLAT1, CPNE6, MPV17, SNCA, LRRC8D, PPIA, RNF10, ADRA1D, STAG1, RETREG2, ANKRD46, AGTPBP1, SLC9A4, PPM1E, CABIN1, PCLO, COPS7A, NDUFAF4, UBE2B, PYGO1, CNRIP1, CSNK2B, SEC23A, H2BC4,
CNTN1, VAMP2, EDEM2, ISCA1, CCDC85A, NT5M, KDM7A, ROBO3, USP12, IPMK, ADCY9, PFN1, RABGAP1L, DCAKD, HAGH, CAP1, DDN, NSMF, FBXO34, COX7A2, MGAT4C, SKIC8, TTC13, MTX1, SNF8,
SSNA1, AP1S1, CD109, KLHL27, MPDZ, CAMK2B, ENOPH1, UXS1, SLC50A1, ZGPAT, SCTR, IPPK, CUL3, PEAK1, DGKE, ALAS1, ITM2B, ZBTB20, OLA1, SLC25A23, NOP58, FRAT2, IQCC, TCP11L2, ENC1,
SRA1, CSTF1, ZNF672, TSPAN3, ATP6V0A1, OTUD4, HAUS5, STC2, MTFP1, ANKRD12, PKM, OCIAD2, NRCAM, TPST1, AP2A2, RNF128, EHD1, WFDC2, EVC, PCNX1, CPNE2, PDIA3, MED29, NCOR1, SLC25A22,
FOXO1, TFF1, AMZ2, GPATCH1, RNF114, HTR4, KLHL3, DNASE1L2, RPS6KL1, MED26, RAB10, UHRF2, NUDT3, MRPS18C, CRTC1, NCK2, SFSWAP, YTHDF1, PIP5K1A, SLIT3, ST7, PGBD5, NDUFB7, RIPOR1, SH3BGRL3,
DMXL2, MLEC, BRAP, PSD3, HARBI1, OVCA2, PPP6R3, HSD17B4, MRPL36, NRIP3, MRPL38, STARD13, AUTS2, DSCAML1, CPA3, DYRK2, EGLN1, PARP6, MORC3, WDR7, GPKOW, CIDEA, IST1, MICAL2, MIB1,
ARPC3, POMGNT1, ATAD2, HPS6, RASL11A, CYP7B1, NFU1, JAGN1

Low expression (469):
CCL1, KLHL25, P2RY14, GIPC2, GPR153, PADI4, LOC101929327, CCR6, SCP2D1, TSPAN32, ASB9, PKIB, CDS1, SLC12A1, FKBP6, LOC81691, SAMD11, KCNT1, TCF21, HCRTR2, LHX9, ASTN2, SKAP1, GALNT12, MMRN2,
CDH7, PTN, DYNLT5, IGFBPL1, CSN2, DNLZ, SPAG11B, CYP7A1, SESN3, BPI, FAM219B, CTNNA3, SLC10A2, MAT1A, HOXC6, TRAF5, NOC3L, HLX, AXDND1, PIGZ, ADORA3, F2RL2, TRIM66, HNF1A, SOX17,
MICAL3, WT1, MTBP, GRIA4, PDE6D, PMCH, GRM8, DTX1, SLC40A1, MYH14, BRCA1, MBOAT1, ZNRF1, IMMP2L, LGR5, FLII, PPP3R2, IL36R, CPSF4L, GNAT2, PILRA, DCT, DTYMK, BLVRA, RRM1,
GBX2, TMEM65, GPR139, GRM3, RND1, TMEM185A, CDKN1A, CD48, PLAC8, ARRB1, NMUR2, TAS2R41, NOVA1, IER3, ZNF516, ARHGEF15, LIMS1, APOA1, CES5A, MAB21L1, NR5A1, HOXA4, CDH18, SENP1, RINL,
GHRL, HELB, GP6, DENND2C, ABCA2, ING5, APC2, NYNRIN, C1orf52, APP, CNGB3, TGFB1, MYOT, INHBE, NTM, FIGLA, BCL2A1, HIP1R, MEI1, PIK3C2B, LY96, SCN9A, CACNA2D2, PAIP2B, BCL2,
LGALS9B, OTX1, ARHGEF10L, KANK3, TSHR, SAXO1, LSM12, P3H4, PKP1, ADISSP, DMAC2, ZNF598, SCNN1G, VEGFB, CER1, HES3, FRS3, KRT26, NUDT4, FHOD3, KAZN, ACAP1, SYCE1, LOC730159, MEIS3,
ASB15, ALDH1A2, GIMAP8, UNC45B, HDAC5, ACSL5, TMEM94, GLIS1, HHATL, SLC8A3, SLC24A1, LANCL1, LIPE, CATSPER2, WDFY4, NTRK2, RNF138, ZNF595, WHRN, HOXB2, GABRA3, SOX6, ETNPPL, RCAN2, RASA4,
DEPTOR, PACC1, CHRM2, OSER1, GHRH, ANKK1, TMEM163, RIPPLY3, DCAF12L2, RBMS1, ALG14, MMP1, FGFR3, SLC12A3, FGF12, CDC42EP3, APOA5, SPATA31F1, CRISP2, GPR82, ARID1A, CYP39A1, IFNAR1, IFT27, PRAP1,
AGBL2, DNAAF9, CD180, PBK, GPR6, HOXD9, BMX, XIAP, EVL, PROKR2, SAMD3, P2RY1, NT5E, MINAR1, FGF23, STK33, DMBX1, YARS2, ZSCAN10, SLC67A1, ART5, EBF2, CPTP, CBLN3, HSF4,
POLK, IGSF9B, GRTP1, SFTPC, BARHL2, SEMA3A, GPR141, ATF4, EDN1, RAP2C, GPHA2, SERPINE2, COL24A1, NEUROD4, ANKRD34C, ARHGEF12, FZD10, HIRIP3, MACROH2A2, SACK1B, MRGPRD, BBS10, AMPD3, GFI1, DDHD1,
HMGB4, NUP210L, CHAF1B, ALMS1, SLC22A2, EBI3, FOXF1, MZF1, PTF1A, ART1, RASSF2, SORCS1, SLC16A5, AGER, FFAR2, ADCY7, LRIG3, IGSF6, VAT1L, TTC39A, CD80, BDKRB1, PLCB4, DNMBP, GP1BB,
PYY, ANKFN1, EPB41L3, OGFOD3, GCNT2, CREBRF, GUSB, CDYL2, SLC18A3, LSP1, SLC6A18, MAPK6, CEACAM1, ADAMTS5, ERG, ISG15, COL16A1, ABHD11, P2RY2, CUX2, ITGA10, OR13J1, HS6ST2, GPX5, XPNPEP2,
DAPL1, ADAMTS2, CDHR3, HOXB13, FBXO3, HES5, ADAM11, CNTN5, TMTC4, MYO10, CPNE3, ANGPTL3, IRGC, TNNI3K, CLEC12A, ADGRG2, TIMM22, PLEKHB2, BMP10, EPO, TFPI, RIMS2, BMAL1, SMG7, TTC29,
DPYS, BHMT2, GALNT13, SNAPC2, GATC, CATSPER3, PEAR1, ESPL1, SPATA9, RAB22A, CUL4B, PCSK7, MAP6, ETHE1, NAP1L5, TFF3, OAT, GHDC, SPOCK2, FERMT3, CDK18, UTRN, MARS1, LMAN1L, THTPA,
IGSF1, LRRC69, HLF, VWA8, PTPRM, GOLT1B, GK2, PODXL2, NUDT18, SIRT2, KLF7, CRHR1, FAM180A, CDH20, ADAM7, PTCHD1, CCR3, CCL17, KRTAP15-1, MT-ND3, CRYBA2, CLDN7, FGG, AKAP7, SIK3,
CPA5, CHGA, SPATA16, OAS2, KCNH2, TACR3, MEOX2, ADAMTSL2, PNMA5, PTGFR, HABP4, SERPINA11, ASIC1, WWOX, SLC23A2, OLIG2, CCDC83, SLC13A1, ABHD10, ZDHHC9, CLIC1, BNIP3L, SPDL1, LHFPL3, ABCB11,
NFKB2, CNTFR, NLRC4, ICAM1, FAM20C, ABCC12, SPACA3, SELP, ZSCAN29, NTRK1, GMNN, TSC22D1, PLIN2, PHEX, HMMR, SHISAL2B, PITPNM3, FXYD4, SRMS, NKG7, GPR55, PKMYT1, NCOA2, EML1, KIAA1328,
JUP, MMP20, CYP3A7, TTLL9, SLC34A2, ARL2, NPFFR2, ESYT1, ZBTB7B, LPIN1, FZD6, SSPOP, HES7, RFX1, CUL5, NPC1L1, ABCB7, HTT, DRC4, SLC9B2, TPO, PCSK9, CWH43, SIGLEC1, ERICH6,
OMG, IRX3, SCRN1, ZNF385A, MYO1F, FHIT, MBD3L1, PIP5KL1, SPMIP9, FKBP11, PPP1R3B, HIKESHI, SHH, VEZF1, AIRE, SATB1, IL1B, ASB5, ZBTB7A

Gene list: Field CA3, pyramidal layer
